# regulation of inflammatory response to antigenic stimulus

Organism: Homo sapiens
Source: Harmonizome dataset GO Biological Process Annotations
Set type: biological process
Association: gene-biological process associations from curated gene annotations
Measurement: association by literature curation

Any process that modulates the frequency, rate, or extent of an inflammatory response to an antigenic stimulus. (Gene Ontology, GO_0002861)

Genes (18):
- GPX2 (glutathione peroxidase 2)
- CNR1 (cannabinoid receptor 1)
- IL10 (interleukin 10)
- CD28 (CD28 molecule)
- CCR7 (C-C motif chemokine receptor 7)
- FCER1A (Fc epsilon receptor Ia)
- FCER1G (Fc epsilon receptor Ig)
- IL20RB (interleukin 20 receptor subunit beta)
- C3 (complement C3)
- ZP3 (zona pellucida glycoprotein 3)
- ADCYAP1 (adenylate cyclase activating polypeptide 1)
- GPX1 (glutathione peroxidase 1)
- IL12B (interleukin 12B)
- PSMB4 (proteasome 20S subunit beta 4)
- LTA (lymphotoxin alpha)
- NOD2 (nucleotide binding oligomerization domain containing 2)
- TNF (tumor necrosis factor)
- SELENOS (selenoprotein S)

Link: http://amigo.geneontology.org/amigo/term/GO:0002861
